# HP_DIMINISHED_ABILITY_TO_CONCENTRATE

Organism: Homo sapiens
Source: MSigDB 2026.2.Hs, Human Phenotype Ontology

Diminished ability to concentrate. The inability to focus or concentrate on a specific task, activity, or object. The subject may find themselves unable to grasp or understand written text and re-reads frequently without understanding. Familiar tasks or activities are severely compromised due to the lack of ability to concentrate. Thinking through multi-step problems is typically very difficult or impossible, leading to avoidance of such activities. [PMID:26386541]

Members (23):
XPR1, NAA60, TMEM163, ADA2, HIVEP2, DYM, ERF, RRP12, SLC20A2, HNRNPC, HERC2, SPTBN1, TBL1X, TWNK, MYORG, JAM2, EMC10, PDGFB, YWHAZ, TREX1, CMPK2, PDGFRB, POLG

Exact source: HP:0031987
